Gene set: dpb1
Organism: Homo sapiens
Source: Harmonizome dataset GeneRIF Biological Term Annotations
Set type: biological term
Association: gene-biological term associations from literature-supported statements describing functions of genes
Measurement: association by literature curation

Genes (10):
- CTLA4 (cytotoxic T-lymphocyte associated protein 4)
- HLA-A (major histocompatibility complex, class I, A)
- HLA-B (major histocompatibility complex, class I, B)
- HLA-C (major histocompatibility complex, class I, C)
- HLA-DPA1 (major histocompatibility complex, class II, DP alpha 1)
- HLA-DPB1 (major histocompatibility complex, class II, DP beta 1)
- HLA-DQB1 (major histocompatibility complex, class II, DQ beta 1)
- HLA-DRB1 (major histocompatibility complex, class II, DR beta 1)
- HLA-DRB3 (major histocompatibility complex, class II, DR beta 3)
- NFKBIL1 (NFKB inhibitor like 1)
